Gene set: TG(20:3(5Z,8Z,11Z)/22:4(7Z,10Z,13Z,16Z)/22:2(13Z,16Z))
Species: Homo sapiens
Database: Harmonizome dataset HMDB Metabolites of Enzymes
Link: http://www.hmdb.ca/metabolites/HMDB51255
Set type: metabolite
Association: protein-metabolite associations by manual literature curation
Measurement: association by literature curation

Genes (34):
APOA1, APOA4, APOA5, APOB, APOC3, APOE, CD36, CEL, CES1, CETP, CPT1A, CPT1B, CPT2, DGAT1, DGAT2, LIPA, LIPC, LIPE, LIPF, LIPG, LPL, MGLL, MOGAT1, MOGAT2, MOGAT3,
MTTP, P4HB, PLB1, PNLIP, PNLIPRP1, PNLIPRP2, PNPLA3, PNPLA4, SLC27A1
